# G-rich strand telomeric DNA binding (GO:0098505)

Organism: Mus musculus
Source: miEAA, GO Annotations indirect mature

microRNAs (18):
mmu-miR-149-5p, mmu-miR-15a-5p, mmu-miR-190a-5p, mmu-miR-1933-5p, mmu-miR-3059-5p, mmu-miR-3073a-5p, mmu-miR-362-5p, mmu-miR-466d-5p, mmu-miR-466i-5p, mmu-miR-466k, mmu-miR-466l-5p, mmu-miR-470-5p, mmu-miR-499-5p, mmu-miR-679-5p, mmu-miR-686, mmu-miR-692, mmu-miR-7b-5p, mmu-miR-881-3p
